GO term: tissue remodeling
Species: Canis lupus familiaris
Database: Gene Ontology annotations
Description: The reorganization or renovation of existing tissues. This process can either change the characteristics of a tissue such as in blood vessel remodeling, or result in the dynamic equilibrium of a tissue such as in bone remodeling.
Identifier: GO:0048771
Synonyms: tissue remodelling
Parent terms: is a multicellular organismal process
Child terms with annotated genes: blood vessel remodeling (8); bone remodeling (12); mammary gland involution (1); connective tissue replacement (2)
Aspect: biological process
Evidence codes: IBA biological aspect of ancestor; IEA electronic annotation

Genes annotated directly (2):
- MMP2 (matrix metallopeptidase 2): involved in, IBA; IEA
- TIE1 (tyrosine kinase with immunoglobulin like and EGF like domains 1): involved in, IEA

Further genes annotated to more specific terms (23):
- EFNA2 (ephrin A2)
- BMPR2 (bone morphogenetic protein receptor type 2)
- ELF3 (E74 like ETS transcription factor 3)
- NPPC (natriuretic peptide C)
- EPHA2 (EPH receptor A2)
- HSF4 (heat shock transcription factor 4)
- GJA1 (gap junction protein alpha 1)
- EDNRA (endothelin receptor type A)
- SPP2 (secreted phosphoprotein 2)
- P3H4 (prolyl 3-hydroxylase family member 4 (inactive))
- HIF1A (hypoxia inducible factor 1 subunit alpha)
- TPP1 (tripeptidyl peptidase 1)
- PTK2B (protein tyrosine kinase 2 beta)
- GPR55 (G protein-coupled receptor 55)
- HTR1B (5-hydroxytryptamine receptor 1B)
- EPAS1 (endothelial PAS domain protein 1)
- NPR2 (natriuretic peptide receptor 2)
- ACP5 (acid phosphatase 5, tartrate resistant)
- DLL4 (delta like canonical Notch ligand 4)
- CCR2 (C-C motif chemokine receptor 2)
- LGR4 (leucine rich repeat containing G protein-coupled receptor 4)
- F2R (coagulation factor II thrombin receptor)
- NOTCH2 (notch receptor 2)
